Hamel cerebro-palato-cardiac syndrome
Homo sapiens, Orphanet rare diseases and associated genes

An X-linked intellectual disability syndrome (XLMR) characterized by intellectual deficiency, microcephaly and short stature. It belongs to the group of disorders collectively referred to as Renpenning syndrome.

Identifier: ORPHA:93946
Parent terms: is a Renpenning syndrome

Associated genes (1):
- PQBP1 (polyglutamine binding protein 1): disease-causing germline mutation(s)
